# KLF17 (KLF transcription factor 17)

Organism: Homo sapiens
Source: ChEA3 tissue library, adipose
Content: genes co-expressed with the factor in samples of this tissue

Co-expressed genes (300):
SINHCAFP1, CTC-512J14.5, RP11-119H12.3, RP11-332L8.1, PABPC1P1, FAM204BP, MTND2P11, CALM2P4, DPPA3, RP11-331H13.1, DUX4L32, CYP2C44, RNF11P2, RP11-25J3.2, RP11-88H1.1, MTCYBP17, COX6B1P3, SETP11, RP11-123C21.1, RP11-618I10.4, FOXI3, SAR1AP3, CTA-85E5.7, CTA-313A17.5, PWWP2AP1,
RP11-210K20.6, RP11-71C5.2, RP1-164L12.1, DNAAF6, ADAM5, RP11-632K20.8, SFR1P1, RANP3, RPS7P7, RP11-231N9.1, OR2R1P, TIMM9P2, RP11-345I18.4, RP11-712B9.6, RP5-1073F15.1, RP11-471L13.3, NDUFB9P1, OR52D1, RP11-701P16.3, AC006946.12, RP11-277I20.2, RP11-712L6.8, ARMC3, RPS10P18, AC115115.4,
HSPE1P27, USP17L4, USP9YP4, AP000687.1, NEK2P2, RPL23AP90, BNIP3P27, AC007327.6, CTD-2623H2.7, AL132640.1, SLC25A15P4, UGT1A2P, MRPL49P2, CCDC60, LEMD1, RP11-317F20.2, MORN5, MARK2P5, KYNUP2, JTBP1, EGLN1P1, RP11-1110J8.1, RPL21P41, PRDX2P1, LRRC10,
BNIP3P11, UNGP1, OR52P1, CTC-398G3.1, RPL23AP55, RP11-49E18.1, RP11-177A2.5, RP11-511H9.3, ZNF157, GSTT4, RP11-101O6.2, GAPDHP45, ASNSP6, RPL36AP33, SNRPGP9, IFNK, RP11-296I10.5, RP11-115P21.1, RP11-182J1.11, IGBP1P1, RNPS1P1, HMGN1P36, RP11-527L4.9, HMGB3P18, KCNA6,
HMGB1P10, CLUHP4, CA15P2, RP5-1092L12.2, RP11-1267H10.2, RP11-29H23.6, H3P16, RP11-613F22.6, RPL29P25, RP11-472I20.6, PNPLA1, RP11-129B9.1, CHRNA10, COX6CP10, AGGF1P1, PAPOLB, OACYLP, RPL13P, RP11-332O19.2, GOLGA2, HSPE1P13, COX5BP2, FTH1P24, BNIP3P25, AC104058.1,
TSPYL6, RP11-99A14.1, RP11-3M1.3, PCDHA14, FTH1P25, SEZ6, OVCH2, DUX4L46, RP11-79L9.2, RP11-239C9.1, FAM81B, MTND5P26, GLULP4, ATP5MC2P3, RP11-1109M24.14, TPT1P5, RP11-62H7.3, RP1-228P16.7, AC107081.1, MTND5P25, RP11-792A8.1, RP11-355O1.7, PSMA2P1, RP1-274L7.4, CHRNA2,
RFKP1, ZNF723, EPS15P1, ZNF970P, H2AB1, RPL32P34, RP11-532L16.1, AL049794.1, NAP1L6P, CCNB1IP1P3, RP11-146D12.6, RP11-327I22.3, AL772307.1, MTCO1P15, GRAMD4P7, AC026248.1, LRRC46, FABP5P2, RP13-582O9.6, ARL5C, SALL4P7, RP11-115C21.4, POU5F1P5, SULT1C5P, SPATA46,
ARPC3P1, IFNW1, FBXW10, RP1-128O3.5, MGAT4EP, RP11-75A9.3, RP11-210N13.1, RP11-73E6.2, RP11-309P22.1, MTCO2P11, C1orf167, RP11-265D19.6, RP11-430H12.2, CD300LD, RP11-365D23.4, RP11-305E17.4, ZIM3, RP11-460N20.4, RPL21P135, RP4-799G3.2, RP11-455G16.1, RPL36AP41, ATP5MGL, RP11-262H14.5, SPMIP5,
HMGB1P23, RP1-190J20.2, HSPA8P19, TRHR, RP11-548K12.2, HAUS1P1, LIX1, AC007790.4, RPL21P123, PPIAL4E, GARIN2, BLACE, FREM3, RP11-91P24.1, RP11-673D15.8, POLR2KP1, IARS2P1, BNIP3P28, TPM4P1, RP11-511B23.4, GVQW1, RP11-24B13.2, MROH9, PUDPP2, HAO2,
AC010522.1, RP11-244E17.1, CHCHD4P3, PDCD6IPP2, WDR97, ACOXL, RP11-829H16.5, CEP295NL, RNF138P1, ZNF602P, NOS2P3, GS1-165B14.2, PIF1, RP11-383J24.2, ERN2, RP11-758I14.2, AL596220.1, RPL5P34, AC008072.1, COX7B2, CPN2, RP11-529J17.1, RP11-131M6.3, ATP8A2P3, MTND1P3,
RP11-337A23.5, SPINT3, RPS12P20, ZP2, RP11-360D2.2, RP11-2A1.1, CTD-2114J12.1, RP5-1047A19.6, C2orf81, RPS12P5, IQCF3, ORAI2, RP11-330C7.3, TUBB4BP3, RPL12P5, PCLAF, HNRNPA1P16, ANO7, RP1-315G1.1, SNX18P8, VWC2, RP11-249C24.12, L1TD1, AC004951.5, TPT1P10,
ANXA13, MTBP, TP53AIP1, STX19, UPP2, OR7A5, RPL3P1, TSPAN10, ZNF37CP, GLB1L3, FLJ42102, MARCKSL1P1, RP11-214J9.1, RP11-307E17.11, SLC30A3, BNIP3P37, KIAA2012, RPL13P4, RP4-614C10.3, RP11-270M14.1, AC079354.6, MTND5P4, AC069542.1, SPMAP2L, ELOCP33
